# ribonuclease inhibitor activity

Organism: Mus musculus
Source: Gene Ontology annotations
Aspect: molecular function
Evidence codes: IBA biological aspect of ancestor; IEA electronic annotation; ISO sequence orthology; ISS sequence or structural similarity

Binds to and stops, prevents or reduces the activity of ribonuclease.

Genes annotated directly (4):
- Brat1 (BRCA1-associated ATM activator 1): enables, ISS; IEA; ISO
- Lrrc78 (leucine rich repeat containing 78): enables, IBA
- Rnh1 (ribonuclease/angiogenin inhibitor 1): enables, ISS; IBA; IEA; ISO
- Ube3d (ubiquitin protein ligase E3D): enables, IEA; ISO

Further genes annotated to more specific terms (2):
Abce1, Tmbim6

Identifier: GO:0008428
Synonyms: RNA nuclease inhibitor activity
Parent terms: is a nuclease inhibitor activity
Child terms with annotated genes: endoribonuclease inhibitor activity (2)
